GO term: microtubule severing ATPase activity
Species: Dictyostelium discoideum
Database: Gene Ontology annotations
Description: Catalysis of the reaction: ATP + H2O = ADP + phosphate. Catalysis of the severing of a microtubule at a specific spot along its length, coupled to the hydrolysis of ATP.
Identifier: GO:0008568
Synonyms: ATP phosphohydrolase (tubulin-dimerizing); microtubule-severing ATPase activity
Parent terms: is a polypeptide conformation or assembly isomerase activity; is a catalytic activity, acting on a protein; is a ATP-dependent activity; is a microtubule destabilizing activity
Aspect: molecular function
Evidence codes: IBA biological aspect of ancestor; IDA direct assay; IEA electronic annotation

Genes annotated directly (2):
- DDB_G0287165 (AAA ATPase domain-containing protein): enables, IDA PMID:35298348; IEA; IBA
- DDB_G0268334 (hypothetical protein): enables, IBA
